microRNA set: alditol:NADP+ 1-oxidoreductase activity (GO:0004032)
Species: Homo sapiens
Database: miEAA, GO Annotations indirect mature

microRNAs (187):
hsa-let-7b-5p, hsa-miR-1-3p, hsa-miR-106a-5p, hsa-miR-106b-5p, hsa-miR-1200, hsa-miR-1207-5p, hsa-miR-1224-3p, hsa-miR-1226-3p, hsa-miR-1244, hsa-miR-1246, hsa-miR-1247-3p, hsa-miR-1277-5p, hsa-miR-128-3p, hsa-miR-1285-3p, hsa-miR-1286, hsa-miR-129-5p, hsa-miR-1290, hsa-miR-1298-5p, hsa-miR-1304-3p, hsa-miR-1307-3p, hsa-miR-1321, hsa-miR-134-5p, hsa-miR-135a-3p, hsa-miR-142-3p, hsa-miR-143-3p,
hsa-miR-145-5p, hsa-miR-1468-5p, hsa-miR-155-5p, hsa-miR-15a-5p, hsa-miR-15b-5p, hsa-miR-16-5p, hsa-miR-17-5p, hsa-miR-186-5p, hsa-miR-1910-3p, hsa-miR-193b-3p, hsa-miR-195-5p, hsa-miR-196a-3p, hsa-miR-20a-5p, hsa-miR-20b-5p, hsa-miR-212-5p, hsa-miR-216a-3p, hsa-miR-216a-5p, hsa-miR-2276-3p, hsa-miR-2467-3p, hsa-miR-3065-5p, hsa-miR-3118, hsa-miR-3120-5p, hsa-miR-3123, hsa-miR-3133, hsa-miR-3136-5p,
hsa-miR-3162-5p, hsa-miR-3164, hsa-miR-3167, hsa-miR-3179, hsa-miR-3185, hsa-miR-3187-5p, hsa-miR-3199, hsa-miR-325, hsa-miR-335-3p, hsa-miR-335-5p, hsa-miR-342-5p, hsa-miR-345-5p, hsa-miR-34a-5p, hsa-miR-34b-3p, hsa-miR-3609, hsa-miR-3611, hsa-miR-3612, hsa-miR-3614-5p, hsa-miR-3658, hsa-miR-365a-5p, hsa-miR-365b-5p, hsa-miR-3664-5p, hsa-miR-3672, hsa-miR-3680-3p, hsa-miR-3681-3p,
hsa-miR-3688-5p, hsa-miR-3919, hsa-miR-3940-3p, hsa-miR-424-5p, hsa-miR-4268, hsa-miR-4269, hsa-miR-4270, hsa-miR-4284, hsa-miR-4324, hsa-miR-4433a-3p, hsa-miR-4438, hsa-miR-4439, hsa-miR-4441, hsa-miR-4474-3p, hsa-miR-450b-5p, hsa-miR-4511, hsa-miR-4513, hsa-miR-452-5p, hsa-miR-4522, hsa-miR-4638-5p, hsa-miR-4676-3p, hsa-miR-4694-3p, hsa-miR-4695-5p, hsa-miR-4708-3p, hsa-miR-4708-5p,
hsa-miR-4736, hsa-miR-4739, hsa-miR-4756-5p, hsa-miR-4757-5p, hsa-miR-4763-3p, hsa-miR-4770, hsa-miR-4772-3p, hsa-miR-4796-3p, hsa-miR-497-5p, hsa-miR-507, hsa-miR-5189-5p, hsa-miR-518a-5p, hsa-miR-5193, hsa-miR-519d-3p, hsa-miR-520g-3p, hsa-miR-520h, hsa-miR-526b-3p, hsa-miR-527, hsa-miR-544b, hsa-miR-548ah-5p, hsa-miR-548ao-5p, hsa-miR-548aw, hsa-miR-548ax, hsa-miR-557, hsa-miR-5585-3p,
hsa-miR-5585-5p, hsa-miR-6088, hsa-miR-612, hsa-miR-615-5p, hsa-miR-628-3p, hsa-miR-648, hsa-miR-650, hsa-miR-6500-3p, hsa-miR-6510-3p, hsa-miR-6511a-5p, hsa-miR-660-3p, hsa-miR-661, hsa-miR-670-3p, hsa-miR-6715b-5p, hsa-miR-6736-3p, hsa-miR-6741-3p, hsa-miR-6744-3p, hsa-miR-6749-3p, hsa-miR-6753-5p, hsa-miR-6754-5p, hsa-miR-6760-5p, hsa-miR-6787-3p, hsa-miR-6791-3p, hsa-miR-6804-3p, hsa-miR-6808-3p,
hsa-miR-6813-3p, hsa-miR-6820-3p, hsa-miR-6829-3p, hsa-miR-6838-5p, hsa-miR-6849-3p, hsa-miR-6855-3p, hsa-miR-6857-3p, hsa-miR-6860, hsa-miR-6861-3p, hsa-miR-6864-3p, hsa-miR-6864-5p, hsa-miR-6869-5p, hsa-miR-6878-3p, hsa-miR-6878-5p, hsa-miR-6888-3p, hsa-miR-6890-3p, hsa-miR-6890-5p, hsa-miR-7-5p, hsa-miR-7108-5p, hsa-miR-7113-5p, hsa-miR-7150, hsa-miR-7151-3p, hsa-miR-7515, hsa-miR-758-3p, hsa-miR-7704,
hsa-miR-8052, hsa-miR-8055, hsa-miR-873-3p, hsa-miR-876-5p, hsa-miR-891a-3p, hsa-miR-892c-3p, hsa-miR-9-5p, hsa-miR-922, hsa-miR-93-5p, hsa-miR-939-3p, hsa-miR-943, hsa-miR-98-5p
